Hairpin Sperm Flagellum MP:0009243
Mus musculus, Enrichr library MGI Mammalian Phenotype Level 4 2024

Set type: genes associated with a phenotype
Resource: http://www.informatics.jax.org/

Genes (22):
Prnd, Odf4, Ido1, Emc10, Mtmr14, Tekt2, Fkbp4, Prss21, Septin4, Hadh, Ttc6, Selenop, Ttc29, Dnhd1, Adcy10, Fhl5, Slc26a8, Ddhd1, THUMPD3-AS1, Lrp8, Ros1, Taf7l
